trehalose metabolic process
Sus scrofa, Gene Ontology annotations

The chemical reactions and pathways involving trehalose, a disaccharide that consists of two molecules of glucose and is isomeric with sucrose.

Identifier: GO:0005991
Synonyms: mycose metabolic process; mycose metabolism; mykose metabolic process; mykose metabolism; trehalose metabolism
Parent terms: is a disaccharide metabolic process
Child terms with annotated genes: trehalose catabolic process (1)
Aspect: biological process
Evidence codes: IEA electronic annotation

Genes annotated directly (1):
- TREH (trehalase): involved in, IEA
